Organism: Danio rerio
Source: Gene Ontology annotations
Aspect: molecular function
Evidence codes: IBA biological aspect of ancestor; IEA electronic annotation

Genes annotated directly (2):
- abcb6a (ATP binding cassette subfamily B member 6 (LAN blood group) a): enables, IEA; IBA
- abcb6b (ATP binding cassette subfamily B member 6 (LAN blood group) b): enables, IEA

GO term: ABC-type heme transporter activity
Catalysis of the reaction: ATP + H2O + heme(in) = ADP + phosphate + heme(out).
Identifier: GO:0015439
Synonyms: ATP-dependent heme transmembrane transporter activity; haem-transporting ATPase activity; heme-transporting ATPase activity
Parent terms: is a heme transmembrane transporter activity; is a ABC-type transporter activity
